Organism: Mus musculus
Source: Enrichr library MGI Mammalian Phenotype Level 4 2024
Set type: genes associated with a phenotype
Resource: http://www.informatics.jax.org/

Genes (23):
- Ace (angiotensin I converting enzyme)
- Agt (angiotensinogen)
- Alms1 (ALMS1, centrosome and basal body associated)
- Arhgdia (Rho GDP dissociation inhibitor alpha)
- Col4a4 (collagen, type IV, alpha 4)
- Col4a5 (collagen, type IV, alpha 5)
- Fan1 (FANCD2/FANCI-associated nuclease 1)
- Gdnf (glial cell line derived neurotrophic factor)
- Htr3a (5-hydroxytryptamine (serotonin) receptor 3A)
- Magi2 (membrane associated guanylate kinase, WW and PDZ domain containing 2)
- Mmut (methylmalonyl-Coenzyme A mutase)
- Mocos (molybdenum cofactor sulfurase)
- Nfat5 (nuclear factor of activated T cells 5)
- Pdss2 (prenyl (solanesyl) diphosphate synthase, subunit 2)
- Ptgs2 (prostaglandin-endoperoxide synthase 2)
- Tns1 (tensin 1)
- Slc2a9 (solute carrier family 2 (facilitated glucose transporter), member 9)
- Slc3a1 (solute carrier family 3, member 1)
- Slc7a9 (solute carrier family 7 (cationic amino acid transporter, y+ system), member 9)
- Smad3 (SMAD family member 3)
- Xdh (xanthine dehydrogenase)
- Trex1 (three prime repair exonuclease 1)
- Uox (urate oxidase)

Gene list: Tubulointerstitial Nephritis MP:0011405
